# E2FA binding targets

Organism: Arabidopsis thaliana
Source: Plant Cistrome DAP-seq (O'Malley et al. 2016)
Assay: DAP-seq on native, methylated leaf genomic DNA
Peaks: 1371
Target rule: peak summit from 1,000 bp upstream to 200 bp downstream of the gene start

Genes with a peak near their start (639):
4CL1, ABCG41, ABCG7, ACDO1, ACO2, ACR7, ACR8, AMT1;2, ANNAT7, AOX1C, AP4.3A, APC8, APX2, ARAD1, ARC5, ARP, ASY3, AT1G01130, AT1G02060, AT1G03220, AT1G03720, AT1G03890, AT1G03910, AT1G04645, AT1G04670,
AT1G04910, AT1G05020, AT1G05770, AT1G05950, AT1G06550, AT1G07119, AT1G08170, AT1G09400, AT1G09410, AT1G10100, AT1G10585, AT1G10652, AT1G10747, AT1G11550, AT1G11560, AT1G11710, AT1G12423, AT1G13410, AT1G14130, AT1G14960, AT1G15175, AT1G15180, AT1G15825, AT1G15830, AT1G16000,
AT1G16445, AT1G18270, AT1G19110, AT1G19210, AT1G19650, AT1G20100, AT1G20110, AT1G20720, AT1G21320, AT1G21323, AT1G23560, AT1G23850, AT1G24310, AT1G25400, AT1G25420, AT1G26540, AT1G26550, AT1G27170, AT1G30680, AT1G31319, AT1G31760, AT1G34110, AT1G44010, AT1G47530, AT1G48770,
AT1G48970, AT1G49100, AT1G50575, AT1G51410, AT1G53780, AT1G55000, AT1G55525, AT1G55928, AT1G56180, AT1G59950, AT1G61780, AT1G61790, AT1G62120, AT1G63290, AT1G63950, AT1G65120, AT1G67328, AT1G71460, AT1G71470, AT1G71490, AT1G71500, AT1G72950, AT1G73600, AT1G73885, AT1G73940,
AT1G74470, AT1G74860, AT1G75150, AT1G75160, AT1G77800, AT1G77890, AT1G80230, AT1G80250, AT1G80325, AT1G80720, AT2G01010, AT2G01020, AT2G01021, AT2G01023, AT2G04410, AT2G04420, AT2G08986, AT2G14247, AT2G14910, AT2G15260, AT2G16200, AT2G17710, AT2G18162, AT2G20110, AT2G20250,
AT2G21580, AT2G21670, AT2G21680, AT2G22241, AT2G24617, AT2G25370, AT2G26370, AT2G28970, AT2G29060, AT2G30550, AT2G31271, AT2G32630, AT2G32750, AT2G33660, AT2G33760, AT2G35658, AT2G38380, AT2G38630, AT2G41400, AT2G42510, AT2G43375, AT2G43386, AT2G43700, AT2G43730, AT2G43865,
AT2G44580, AT2G45620, AT2G45820, AT2G46060, AT2G46580, AT2G47200, AT2G47210, AT2G47844, AT2G47850, AT2G48000, AT3G01325, AT3G01435, AT3G01705, AT3G01850, AT3G01860, AT3G02242, AT3G06340, AT3G06520, AT3G06770, AT3G07055, AT3G07568, AT3G07910, AT3G08636, AT3G08960, AT3G09310,
AT3G09670, AT3G09750, AT3G10415, AT3G10760, AT3G10880, AT3G12170, AT3G12290, AT3G14452, AT3G14740, AT3G15111, AT3G15115, AT3G15610, AT3G16565, AT3G17998, AT3G18500, AT3G20490, AT3G21140, AT3G21352, AT3G21465, AT3G21475, AT3G21480, AT3G22290, AT3G22421, AT3G23020, AT3G23270,
AT3G23740, AT3G25270, AT3G26110, AT3G26115, AT3G26990, AT3G27110, AT3G27290, AT3G27630, AT3G27640, AT3G28580, AT3G28925, AT3G28956, AT3G28958, AT3G29800, AT3G32130, AT3G42660, AT3G45110, AT3G45460, AT3G46340, AT3G46950, AT3G47020, AT3G48490, AT3G49055, AT3G50040, AT3G50130,
AT3G50550, AT3G51190, AT3G51560, AT3G51570, AT3G52100, AT3G52630, AT3G54390, AT3G57020, AT3G57440, AT3G57730, AT3G57740, AT3G57930, AT3G57940, AT3G58540, AT3G58580, AT3G58600, AT3G59830, AT3G60200, AT3G60340, AT3G60480, AT3G60490, AT3G61100, AT3G61105, AT3G61170, AT4G01935,
AT4G02465, AT4G02900, AT4G03230, AT4G03250, AT4G09965, AT4G09970, AT4G12825, AT4G13130, AT4G14120, AT4G15070, AT4G15715, AT4G16470, AT4G16475, AT4G17020, AT4G18255, AT4G18501, AT4G18950, AT4G19510, AT4G19830, AT4G20325, AT4G20790, AT4G23860, AT4G24860, AT4G24880, AT4G27790,
AT4G28310, AT4G28990, AT4G29020, AT4G29390, AT4G29400, AT4G34150, AT4G35380, AT4G35910, AT4G35940, AT4G36230, AT4G38200, AT4G38215, AT4G38825, AT4G39300, AT4G39760, AT5G04090, AT5G05320, AT5G05330, AT5G06770, AT5G07152, AT5G07380, AT5G07570, AT5G07610, AT5G08630, AT5G08750,
AT5G10235, AT5G10340, AT5G10390, AT5G11310, AT5G12980, AT5G14150, AT5G14540, AT5G14560, AT5G14850, AT5G14860, AT5G15030, AT5G15040, AT5G16100, AT5G16680, AT5G17250, AT5G18700, AT5G18710, AT5G18740, AT5G19720, AT5G19960, AT5G20045, AT5G20560, AT5G21050, AT5G22070, AT5G22760,
AT5G23820, AT5G24190, AT5G24206, AT5G24340, AT5G24879, AT5G27889, AT5G27890, AT5G33355, AT5G37450, AT5G38220, AT5G38370, AT5G40100, AT5G40460, AT5G42960, AT5G43245, AT5G43530, AT5G45530, AT5G45973, AT5G48320, AT5G49500, AT5G50060, AT5G52495, AT5G53240, AT5G53540, AT5G54240,
AT5G55650, AT5G55690, AT5G58150, AT5G58160, AT5G58330, AT5G58340, AT5G59395, AT5G59400, AT5G59690, AT5G60030, AT5G64541, AT5G64710, AT5G64820, AT5G65100, AT5G65360, AT5G65370, AT5G65533, AT5G65535, AT5G65540, AT5G66770, AT5G67090, ATERDJ3A, AtIPCS1, ATJ6, ATL8,
ATXR6, AVP1, AXL, BAM1, BIP3, BRCA1, BRCA2B, BRG2, BST1, BSU1, BT2, bZIP2, bZIP48, BZO2H1, CAF1, CAX9, CCMH, CDKB1;2, CDS5, CDT1A, CEL5, CER4, CHX6B, CMT3, CNGC7,
COP9, COR314-TM2, CPFTSY, CPN10, Cpn60beta2, CRK7, CRS1, CSLG1, CTF7, CYCA3;1, CYCA3;2, CYCA3;4, CYCD3;3, CYP712A2, CYP71B32, CYP76C2, CYP76C4, CYP77A9, CYP94D1, DAN1, DEG5, DEL3, delta-ADR, DPB2, DPE1,
DPL1, DREB19, DRG1, DRS1, DTA2, DUF2, DUF6, DUT1, ECT2, EDS5, EMB175, EMB1865, EMB1968, emb1974, EMB2744, EMB2786, EMB975, ERO2, EXPA24, F2KP, FAB1, FAF2, FAS1, FAS2, FBS4,
FBX2, FHIT, FHY1, FLA16, FLS1, FLS4, FLS6, FTA, GAMMA-TIP, GATA15, GATA16, GC1, GCN2, GH9B1, GH9B16, GH9B6, GLA1, GLR5, GOX3, GRP20, GRP7, GSL09, GSL11, GUN4, HAF2,
HAM2, HCF244, HMGB6, HTA9, HTR11, ICU2, IGMT1, IGPD, IM, IPT6, IPT9, ISI1, KNAT4, KOM, KT2/3, LAC12, LACS4, LBA1, LBD4, LCR40, LCR44, LEC2, LHCB6, LON2, MAC5B,
MAD1, MBF1C, MCM2, MCM3, MCM4, MCM5, MCM8, Mik, MIPS2, MIR390a, MIR398b, MIR398c, ML1, MLO5, MLP329, MMT, MORF9, MRB1, MSH4, MSH6, MSH7, MSI2, MUB5, NAC014, NAC020,
NCLPP7, NDC1, NEDD1, NF-YA1, NF-YC13, NF-YC5, NRPB11, NRPC1, NSN1, NUDT9, OFP6, OMTF3, ORC3, OSB3, OTP84, p24delta5, P5CS1, P5CS2, PAP2, PAR1, PCNA2, PDE312, PDE340, PEPR2, PEX13,
PFA-DSP4, PFD3, PFS2, PGSIP5, PLDEPSILON, PMEI1, PMM, PMS1, PP2-A1, PP2A-3, PRA7, PROPEP4, PRP39, PSAE-2, PSF1, PTAC2, PUB49, RABA4D, RABC2A, RAD4, RAD5, RAD51C, RBL13, RBOHB, RBR1,
RCI2B, RECQSIM, REV3, RFC3, RGP4, RIN3, RNR1, RNS3, ROPGEF13, RPA70B, rps15ae, RS27A, RUG2, SAMBA, SBH2, SCAMP4, SCPL49, SCRL15, SHH2, SIR, SK20, SKOR, sks3, SLD5, SNAP30,
SOBER1, SPCH, SPD1, SRS2, STP7, SUFE2, SUS2, SUT4, TBL1, TBL11, TBL26, THI2.2, Tic20-II, TIFY8, TIP3;1, TIP5;1, TIR1, TMAC2, TOM22-I, TPR15, TSO2, UBC25, UCN, UCNL, UGT73C2,
UGT75B1, UGT76C1, UGT76C2, VIM1, VLN1, WNK3, WRKY66, XBAT33, XDH1, XIC, XPL1, YCF37, YLS9, ZIFL2

Family: E2FDP
GEO sample: GSM1925284
